# Lung Reperfusion Injury

Organism: Homo sapiens
Source: Rat Genome Database disease ontology annotations
Evidence codes: IDA direct assay; ISO sequence orthology

Adverse functional, metabolic, or structural changes in ischemic tissues resulting from the restoration of blood flow to the lung, including swelling; hemorrhage; necrosis; and damage from free radicals.

Genes annotated directly (27):
- BAX (BCL2 associated X, apoptosis regulator): ameliorates, ISO PMID:34238924 | treatment, ISO PMID:23953793
- BCL2 (BCL2 apoptosis regulator): treatment, ISO PMID:23953793
- CASP3 (caspase 3): treatment, ISO PMID:23953793
- COL1A1 (collagen type I alpha 1 chain): ISO PMID:34238924
- COL3A1 (collagen type III alpha 1 chain): ISO PMID:34238924
- CREBBP (CREB binding lysine acetyltransferase): ameliorates, ISO PMID:34238924
- EGR1 (early growth response 1): ISO PMID:23232597 | treatment, ISO PMID:22878149
- ELANE (elastase, neutrophil expressed): treatment, ISO PMID:17888675
- F2RL1 (F2R like trypsin receptor 1): treatment, ISO PMID:31659953
- HMGB1 (high mobility group box 1): ISO PMID:22115333
- HMOX1 (heme oxygenase 1): ISO PMID:21227458
- ICAM1 (intercellular adhesion molecule 1): treatment, ISO PMID:22503847
- IL1B (interleukin 1 beta): ISO PMID:23122581; ISO PMID:23142117 | ameliorates, ISO PMID:34238924
- IL4 (interleukin 4): treatment, ISO PMID:24365768
- IL6 (interleukin 6): ameliorates, ISO PMID:34238924
- KRAS (KRas proto-oncogene, GTPase): ameliorates, ISO PMID:34238924
- MMP9 (matrix metallopeptidase 9): ISO PMID:18694576
- MYC (MYC proto-oncogene, bHLH transcription factor): treatment, ISO PMID:22503847
- NOS3 (nitric oxide synthase 3): ISO PMID:20815765; ISO PMID:25382268
- NQO1 (NAD(P)H quinone dehydrogenase 1): treatment, ISO PMID:21781312
- PECAM1 (platelet and endothelial cell adhesion molecule 1): ISO PMID:16449942; ISO PMID:21781312
- PROC (protein C, inactivator of coagulation factors Va and VIIIa): treatment, IDA PMID:19782612
- SERPINE1 (serpin family E member 1): treatment, ISO PMID:11606484
- TLR4 (toll like receptor 4): treatment, ISO PMID:22115333
- TNF (tumor necrosis factor): ISO PMID:17294835 | ameliorates, ISO PMID:34238924
- TRPA1 (transient receptor potential cation channel subfamily A member 1): treatment, ISO PMID:31267824; ISO PMID:31659953
- ZFP36 (ZFP36 zinc finger CCCH-type): exacerbates, ISO PMID:34238924

Further genes annotated to more specific terms (2):
- EPAS1 (endothelial PAS domain protein 1)
- GLCCI1 (glucocorticoid induced 1)

Identifier: DOID:9006827
Synonyms: Lung Ischemia-Reperfusion Injury
Parent terms: is a Lung Injury; is a Reperfusion Injury
Child terms with annotated genes: Chronic Lung Allograft Dysfunction (2)
